# response to interleukin-1

Organism: Homo sapiens
Source: miEAA, miRPathDB GO Biological process mature

microRNAs (10):
- hsa-miR-146b-5p
- hsa-miR-423-3p
- hsa-miR-146a-5p
- hsa-miR-892b
- hsa-miR-199a-5p
- hsa-miR-93-5p
- hsa-miR-106a-5p
- hsa-miR-155-5p
- hsa-miR-138-5p
- hsa-miR-206
